PI3K-Akt signaling pathway
Rattus norvegicus, miEAA, KEGG mature

microRNAs (63):
- rno-let-7a-5p
- rno-let-7d-5p
- rno-let-7i-5p
- rno-miR-1-3p
- rno-miR-106b-5p
- rno-miR-10b-5p
- rno-miR-124-3p
- rno-miR-129-5p
- rno-miR-132-3p
- rno-miR-133a-3p
- rno-miR-134-5p
- rno-miR-139-5p
- rno-miR-144-3p
- rno-miR-145-5p
- rno-miR-146a-5p
- rno-miR-150-5p
- rno-miR-15b-5p
- rno-miR-16-5p
- rno-miR-181a-5p
- rno-miR-181c-5p
- rno-miR-18a-5p
- rno-miR-193b-3p
- rno-miR-199a-5p
- rno-miR-19b-3p
- rno-miR-200a-3p
- rno-miR-203a-3p
- rno-miR-206-3p
- rno-miR-21-3p
- rno-miR-21-5p
- rno-miR-212-3p
- rno-miR-214-3p
- rno-miR-216a-5p
- rno-miR-221-3p
- rno-miR-222-3p
- rno-miR-24-3p
- rno-miR-26a-5p
- rno-miR-26b-5p
- rno-miR-27a-3p
- rno-miR-27b-3p
- rno-miR-290
- rno-miR-29a-3p
- rno-miR-29b-3p
- rno-miR-29c-3p
- rno-miR-30a-5p
- rno-miR-30b-5p
- rno-miR-30c-1-3p
- rno-miR-30c-5p
- rno-miR-320-3p
- rno-miR-322-5p
- rno-miR-331-3p
- rno-miR-338-3p
- rno-miR-344b-1-3p
- rno-miR-34a-3p
- rno-miR-34a-5p
- rno-miR-351-5p
- rno-miR-376b-5p
- rno-miR-378a-3p
- rno-miR-384-5p
- rno-miR-494-3p
- rno-miR-542-3p
- rno-miR-98-5p
- rno-miR-99a-5p
- rno-miR-9a-5p
